BZW2 (Homo sapiens): relations recorded in curated interaction databases

BZW2 interacts with ABHD14A (BioGRID) [PMID 22863883]; ACIN1 (BioGRID) [PMID 35831314]; APEX1 (BioGRID) [PMID 28986522]; BTNL9 (BioGRID) [PMID 33961781]; BZW1 (IntAct/BioGRID) [PMID 17353931, 26186194, 28514442, 33961781]; C11orf58 (BioGRID) [PMID 22863883]; C3orf18 (BioGRID) [PMID 33961781]; C9orf78 (BioGRID) [PMID 35241646]; CANT1 (IntAct/BioGRID) [PMID 28514442, 33961781]; CAPN1 (BioGRID) [PMID 22863883]; CCDC115 (BioGRID) [PMID 33961781]; CD68 (IntAct/BioGRID) [PMID 26186194, 28514442, 33961781]; CDC42 (BioGRID) [PMID 31478661]; CDH1 (BioGRID) [PMID 25468996]; CFTR (IntAct) [PMID 36012204]; CNBP (BioGRID) [PMID 22863883]; CTSA (BioGRID) [PMID 22863883]; CYFIP1 (BioGRID) [PMID 26344197]; DFFA (BioGRID) [PMID 22863883]; DUX4 (IntAct/BioGRID) [PMID 26816005]; EFNA4 (BioGRID) [PMID 33961781]; EGFR (BioGRID) [PMID 23956138]; EIF2A (BioGRID) [PMID 21745818]; EIF2B1 (IntAct/BioGRID) [PMID 21745818, 27173435]; EIF2B2 (IntAct/BioGRID) [PMID 27173435].
BZW2 interacts with EIF2B4 (IntAct/BioGRID) [PMID 27173435]; EIF2S2 (IntAct) [PMID 25147208]; EIF3A (BioGRID) [PMID 21745818]; EIF3B (BioGRID) [PMID 35271311]; EIF5 (BioGRID) [PMID 26344197]; EIF6 (BioGRID) [PMID 22863883]; ELAVL1 (BioGRID) [PMID 19322201]; EMC1 (BioGRID) [PMID 27342126]; ENDOD1 (IntAct/BioGRID) [PMID 28514442, 33961781]; EP300 (BioGRID) [PMID 33742100]; ESR2 (BioGRID) [PMID 29509190]; EXOG (IntAct/BioGRID) [PMID 28514442, 33961781]; F2 (BIND) [PMID 15311268]; FN1 (IntAct/BioGRID) [PMID 19738201]; FNDC3A (BioGRID) [PMID 32963011]; FZR1 (BioGRID) [PMID 33306668]; GINS3 (BioGRID) [PMID 22863883]; GPR17 (BioGRID) [PMID 33961781]; GPR183 (BioGRID) [PMID 26186194]; GSK3B (IntAct/BioGRID) [PMID 21900206]; GYPA (BioGRID) [PMID 33961781]; GYPB (IntAct/BioGRID) [PMID 28514442, 33961781]; H2AP (BioGRID) [PMID 33961781]; HACD3 (BioGRID) [PMID 25036637]; HDAC6 (BioGRID) [PMID 35676659].
BZW2 interacts with HSCB (IntAct/BioGRID) [PMID 28380382]; HSD17B10 (BioGRID) [PMID 26344197]; HSPA9 (BioGRID) [PMID 22863883]; HTT (IntAct) [PMID 17500595]; IFI27L1 (BioGRID) [PMID 33961781]; IPO11 (BioGRID) [PMID 29395067]; IPO5 (BioGRID) [PMID 35831314]; LINC01554 (BioGRID) [PMID 30809309]; LMBR1L (BioGRID) [PMID 31073040]; LYPD3 (IntAct/BioGRID) [PMID 26186194, 28514442, 33961781]; MAVS (IntAct/BioGRID) [PMID 28514442, 33961781]; MBLAC2 (BioGRID) [PMID 33961781]; MRS2 (IntAct/BioGRID) [PMID 28514442, 33961781]; MUL1 (IntAct/BioGRID) [PMID 28514442, 33961781]; NEK4 (IntAct/BioGRID) [PMID 25798074]; NPTN (BioGRID) [PMID 33961781]; NRAS (IntAct/BioGRID) [PMID 28514442]; NT5C3A (IntAct/BioGRID) [PMID 28514442, 33961781]; NTRK1 (BioGRID) [PMID 25921289]; NXT1 (IntAct/BioGRID) [PMID 28514442, 33961781]; OGT (BioGRID) [PMID 32994395]; OMA1 (IntAct/BioGRID) [PMID 28514442, 33961781]; P4HA2 (BioGRID) [PMID 35831314]; PACC1 (IntAct/BioGRID) [PMID 28514442, 33961781]; PAFAH1B2 (BioGRID) [PMID 22863883].
BZW2 interacts with PFAS (BioGRID) [PMID 22863883]; PHKG2 (IntAct/BioGRID) [PMID 23455922]; PLEKHA4 (BioGRID) [PMID 31091453]; PPP5C (BioGRID) [PMID 22863883]; PRKN (BioGRID) [PMID 35256949, 35509820]; PSPC1 (BioGRID) [PMID 35271311]; PSTPIP1 (IntAct/BioGRID) [PMID 17353931]; PTPRE (IntAct/BioGRID) [PMID 27880917]; PTPRN (BioGRID) [PMID 27432908]; RAB1B (BioGRID) [PMID 26186194]; RPS11 (BioGRID) [PMID 35271311]; RPS16 (BioGRID) [PMID 35271311]; RRAS (IntAct/BioGRID) [PMID 28514442]; SAR1B (BioGRID) [PMID 35271311]; SCCPDH (IntAct/BioGRID) [PMID 28514442, 33961781]; SCN2B (BioGRID) [PMID 26186194, 33961781]; SLC27A2 (IntAct/BioGRID) [PMID 28514442]; SMDT1 (IntAct/BioGRID) [PMID 27173435]; SNW1 (IntAct) [PMID 20467437]; STAG2 (BioGRID) [PMID 26344197]; STX12 (IntAct/BioGRID) [PMID 26186194, 28514442, 33961781]; TGOLN2 (BioGRID) [PMID 35696571]; TMEM43 (IntAct/BioGRID) [PMID 28514442, 33961781]; TNFSF13B (IntAct/BioGRID) [PMID 30833792]; TNIP2 (BioGRID) [PMID 27609421].
BZW2 interacts with TPTE (BioGRID) [PMID 27432908, 28675297]; TRIM67 (BioGRID) [PMID 36215168]; TVP23C (IntAct/BioGRID) [PMID 28514442, 33961781]; VCP (BioGRID) [PMID 23383273]; VIPR2 (IntAct/BioGRID) [PMID 28514442, 33961781]; ZFPL1 (IntAct/BioGRID) [PMID 28514442, 33961781]; ZRANB1 (BioGRID) [PMID 35944360].